PMC4498179-srep11671-s1.pdf-191-TAL1 TAL1
Homo sapiens, Enrichr library Rummagene transcription factors

Study: PMC4498179
Set type: gene sets mined from supplementary tables of open-access papers
Resource: https://rummagene.com/

Genes (53):
ADGRF5, ADGRG6, ADGRL2, AGER, AKTIP, AOX1, ARHGAP44, C7, CABCOCO1, CFL2, CLIC3, CTSO, FEM1C, FOLR1, FOS, FRY, GCOM1, HTR1F, ITIH5, JCAD, JHY, LIMCH1, MXD4, MYH10, MYZAP,
NEXN, NTNG1, PALMD, PDLIM3, PECAM1, POLR2M, PPP1R15A, PRX, PXDC1, QKI, RBMS2, RILP, RPS6KA2, RRAS, SCN7A, SECISBP2L, SHANK3, SLIT3, SNX25, SVEP1, SYT15, SYT15B, TNS1, TNXA, TNXB,
UNC13B, VEGFD, VWF
